Disease: acanthocytosis
Species: Rattus norvegicus
Database: Rat Genome Database disease ontology annotations
Description: A condition featuring the presence of a thorny or barbed appearance to red blood cells.
Identifier: DOID:9009133
Synonyms: acanthocytoses
Parent terms: is a hematopoietic system disease; is a Morphological and Microscopic Findings
Child terms with annotated genes: abetalipoproteinemia (2)
Evidence codes: ISO sequence orthology

Genes annotated directly (3):
- Vps13a (vacuolar protein sorting 13 homolog A): ISO from ClinVar PMID:25741868
- Dnmt1 (DNA methyltransferase 1): ISO from ClinVar PMID:25741868
- Col4a4 (collagen type IV alpha 4 chain): ISO from ClinVar

Further genes annotated to more specific terms (2):
Mttp, Lipa
